Organism: Homo sapiens
Source: Probes & Drugs

Targets (18):
- SCN1A (sodium voltage-gated channel alpha subunit 1): biochemical pActivity 6.39
- ADRA2B (adrenoceptor alpha 2B): biochemical pActivity 6.01
- HTR2C (5-hydroxytryptamine receptor 2C): biochemical pActivity 6.78
- DRD2 (dopamine receptor D2): cellular pActivity 6.35
- ADRA1B (adrenoceptor alpha 1B): biochemical pActivity 8.41
- SIGMAR1 (sigma receptor chaperone 1): biochemical pActivity 6.35
- ADRA1D (adrenoceptor alpha 1D): biochemical pActivity 9.05
- ADRA2A (adrenoceptor alpha 2A): biochemical pActivity 6.01
- HTR1B (5-hydroxytryptamine receptor 1B): biochemical pActivity 5.74
- ADRA2C (adrenoceptor alpha 2C): biochemical pActivity 6.01
- SCN2A (sodium voltage-gated channel alpha subunit 2): biochemical pActivity 6.39
- HTR1A (5-hydroxytryptamine receptor 1A): biochemical pActivity 5.74
- HTR2A (5-hydroxytryptamine receptor 2A): biochemical pActivity 6.78
- SCN3A (sodium voltage-gated channel alpha subunit 3): biochemical pActivity 6.39
- HTR1F (5-hydroxytryptamine receptor 1F): biochemical pActivity 5.74
- HTR1D (5-hydroxytryptamine receptor 1D): biochemical pActivity 5.74
- HTR2B (5-hydroxytryptamine receptor 2B): biochemical pActivity 6.78
- ADRA1A (adrenoceptor alpha 1A): biochemical pActivity 9.03

Compound: DL-017
